Organism: Drosophila melanogaster
Source: Gene Ontology annotations
Aspect: molecular function
Evidence codes: IBA biological aspect of ancestor; IEA electronic annotation; IMP mutant phenotype; ISS sequence or structural similarity

Genes annotated directly (3):
- Kdm2 (Lysine demethylase 2): enables, IMP PMID:19852816
- Kdm5 (Lysine demethylase 5): enables, IMP PMID:17311883; IMP PMID:18375980; IMP PMID:26490676; IEA; 1 more
- NO66 (Nucleolar protein 66): enables, ISS

GO term: histone H3K4me/H3K4me2/H3K4me3 demethylase activity
Catalysis of the removal of a methyl group from a tri, a di or a monomethyl-lysine residue at position 4 of the histone H3 protein. This is a dioxygenase reaction that is dependent on Fe(II) and 2-oxoglutarate.
Identifier: GO:0034647
Synonyms: histone demethylase activity (H3-K4-me3 specific); histone demethylase activity (H3-trimethyl-K4 specific); histone H3-tri/di/monomethyl-lysine-4 demethylase activity
Parent terms: is a 2-oxoglutarate-dependent dioxygenase activity; is a histone H3K4 demethylase activity
